# endoplasmic reticulum membrane biogenesis

Organism: Saccharomyces cerevisiae S288C
Source: Gene Ontology annotations
Aspect: biological process
Evidence codes: IGI genetic interaction; IMP mutant phenotype

The process in which an endoplasmic reticulum membrane is synthesized, aggregates, and bonds together.

Genes annotated directly (1):
- ICE2 (Ice2p): involved in, IGI with SPO7, NEM1, PAH1 PMID:34617598; IMP PMID:34617598

Identifier: GO:0160031
Synonyms: ER membrane biogenesis
Parent terms: is a membrane biogenesis; part of endoplasmic reticulum membrane organization
